Organism: Homo sapiens
Source: Enrichr library GO Biological Process 2026
Set type: genes annotated to a Gene Ontology biological process
Resource: http://www.geneontology.org/

Genes (16):
WIPF3 IQGAP2 ARPC3 WASHC1 MAGEL2 WHAMM ARPC1B ACTR3 TRIM27 JMY ACTR2 ARPC2 ARPC1A ARPC5 ARPC4 ARPC5L

Gene list: Arp2/3 Complex-Mediated Actin Nucleation (GO:0034314)
